pheromone binding
Xenopus tropicalis, Gene Ontology annotations

Binding to a pheromone, a substance, or characteristic mixture of substances, that is secreted and released by an organism and detected by a second organism of the same or a closely related species, in which it causes a specific reaction, such as a definite behavioral reaction or a developmental process.

Identifier: GO:0005550
Parent terms: is a odorant binding
Aspect: molecular function
Evidence codes: IBA biological aspect of ancestor

Genes annotated directly: enables, IBA (8):
or31a1d, LOC116408811, LOC116408678, or31a1, LOC105946314, vn1r1, LOC100494323, or31a1b
